HCT116
Homo sapiens, Enrichr library NCI-60 Cancer Cell Lines

Set type: genes highly expressed in a cancer cell line relative to other lines
Resource: http://biogps.org/downloads/

Genes (574):
AARSD1, ABCA11P, ABCE1, ABCF2, ABCF3, ABHD10, ABRAXAS2, ABT1, ACACA, ACD, ACOT11, ACTR5, ADAM11, ADAMTSL2, ADAP2, ADIRF, ADNP2, AGO2, AGPAT5, AK2, AKAP12, ALAS1, ALG9, ALKBH1, AMFR,
AMPD3, ANAPC10, ANGEL1, AP3S1, APEH, APRT, APTX, ARHGAP11A, ARHGAP12, ARHGEF1, ARMC8, ARMH3, ASB6, ASF1B, ASMTL, ATF6B, ATP5MC1, ATPAF2, BAIAP2, BANP, BCAT2, BIK, BMS1, BNIP1, BOLA1,
BORA, BORCS6, BRIX1, BYSL, C10orf88, C11ORF48, C1orf115, C3orf52, CACYBP, CALHM2, CAV2, CCDC51, CCNF, CCNJ, CCT7, CDC25C, CDC27, CDC37L1, CDC40, CDH3, CDK5RAP1, CEP83, CERK, CFD, CHAF1B,
CHEK2, CIAPIN1, CINP, CLCN2, CLDND1, CNKSR1, CNNM2, CNOT9, COA1, COIL, COPS5, COQ3, COQ7, COX10, COX4I1, COX6B1, CPOX, CRADD, CRY2, CSPP1, CST6, CTC1, CTR9, CTRL, CUTC,
CWC25, CXXC1, CYB5B, CYP27B1, DCAF7, DCLRE1A, DCP1A, DCTPP1, DCUN1D4, DCXR, DDX18, DDX49, DDX52, DDX54, DDX56, DEDD, DEF8, DEPDC5, DEXI, DHODH, DHX16, DHX30, DIMT1, DLEU2, DMAC2,
DNAJC11, DNAJC16, DNAJC8, DNPEP, DNPH1, DOP1B, DPF2, DPH2, DPM3, DTYMK, DUS2, DYRK4, E2F4, E2F6, EDC4, EEF2KMT, EFNA3, EI24, EIF2B4, EIF3A, EIF4ENIF1, EIF5A, EIF5B, EIPR1, ELAVL1,
ELF4, ELMO3, EMC8, EMG1, ENDOG, ERCC8, EREG, ERI2, ERI3, EVPL, EXOSC4, EZR, FABP5, FAN1, FANCA, FBXL15, FBXO31, FLAD1, FLJ10213, FLJ34077, GALE, GALK1, GAMT, GATB, GCAT,
GEMIN2, GEMIN4, GGCX, GIN1, GINS3, GJA8, GJA9, GJB3, GMPPA, GPHN, GPN2, GRK6, GRPEL1, GRSF1, GRWD1, GSDMD, H3-3B, HAPLN2, HIF1AN, HMCES, HNRNPA1, HNRNPH1, HNRNPL, HOOK2, HOXA9,
HOXB7, HPS1, HPS6, HS3ST1, HSBP1, HSPA8, HTATIP2, IDH3A, IER3IP1, IL27RA, IMPA1, ING1, INPP5K, INTS14, INTS5, INTS8, IP6K2, IPO4, IQCK, IRX4, ITPRID2, JMJD6, KAT7, KBTBD4, KCNE1,
KCNMB4, KCTD14, KDM3B, KHDC1L, KIF18A, KITLG, KLHDC4, KLHL18, KLHL26, KLK8, KPNA6, KRABD4, KRR1, KXD1, LARP4, LARP7, LCMT1, LETM1, LOC100287076, LOC100288413, LPAR2, LRRC8B, LSG1, LSM6, LSM7,
MAGEB2, MAGOH2P, MAK16, MAP2K4, MAPK12, MAPK13, MAPKAPK5-AS1, MAPT, MCAT, MCM5, MCMBP, MCRS1, MDH2, MDN1, MECR, MED16, MED21, MED27, METAP2, METTL1, MGMT, MICB, MKS1, MLF1, MLX,
MMACHC, MMS19, MOSPD1, MRM3, MRPL11, MRPL18, MRPL2, MRPL34, MRPL58, MRPS2, MRPS22, MRPS28, MRPS30, MRPS34, MSX1, MTAP, MTERF3, MTF1, MTPAP, MTX1, MUL1, MUM1, MUTYH, MYCBP, MYL2,
MYOZ1, N4BP2L2, NACA, NDUFC1, NEK2, NELFA, NFATC1, NIF3L1, NLE1, NLRP2, NME1, NOAZFP, NOL11, NOSIP, NPM3, NPRL2, NRF1, NSFL1C, NT5C, NT5DC3, NTAQ1, NTHL1, NTSR1, NUBP1, NUDT2,
NUP160, NUP188, NUP37, NUP50, NUP85, NUTF2, OAZ3, OBSL1, OCEL1, OGFOD3, OLA1, OPRM1, OR2F1, ORC4, ORC5, OTUD3, OXLD1, PAFAH1B2, PAFAH1B3, PAK6, PARP2, PASK, PCDH7, PCIF1, PDCD11,
PDCD2, PDE4A, PDE4B, PDE9A, PDLIM5, PDP1, PDSS1, PER1, PEX2, PGGT1B, PHB1, PIAS4, PIDD1, PIERCE1, PIGF, PLA2G7, PLIN3, PLPP2, PNPLA4, POLG2, POLR1C, POLR3F, POLR3G, POLRMT, POP1,
POP5, POP7, PPAT, PPIE, PPIH, PPOX, PPP3CA, PPP3R1, PPRC1, PRKD2, PRMT5, PRPF39, PRPF4, PRSS50, PSIP1, PSMD12, PSMD13, PTCD1, PTGER3, PUF60, PWP2, QRSL1, R3HCC1, RAB26, RABEPK,
RABGGTA, RABGGTB, RABL3, RAC3, RACK1, RAD51C, RAD54B, RANGRF, RAP1GAP2, RAPGEF6, RBFA, RBM14, RCL1, RECQL4, REEP4, REX1BD, RFC1, RFC5, RGS10, RITA1, RNF139, RNF141, RNF31, RNFT2, RPAIN,
RPAP1, RPF1, RPL23, RPL37A, RPL5, RPL7, RPP38, RPUSD2, RUVBL1, RUVBL2, SAE1, SAP130, SAP30BP, SARS2, SCN1B, SCO2, SCRIB, SDAD1, SDHAF1, SEC23IP, SET, SETD4, SETX, SF3A1, SF3A2,
SF3B5, SGF29, SHPK, SIK3, SLC12A5, SLC16A3, SLC25A15, SLC25A23, SLC25A28, SLC27A5, SLC35A1, SLC39A4, SLC68A1, SLF2, SLIRP, SMC6, SMPDL3B, SNAI1, SNRPD1, SNX11, SOCS6, SPATA2L, SPR, SRBD1, SRSF6,
SSX2IP, STK39, STOML2, STRA13, STRN3, STX10, SUOX, SURF2, SUV39H2, SYNCRIP, TAB1, TACO1, TAF12, TAF1C, TAF1D, TARBP2, TBC1D30, TBCD, TBL3, TBP, TCF25, TCF7L2, TCTN3, TEDC2, TEFM,
TERF2, TEX10, TEX30, TFCP2, TFDP1, TGS1, THOC6, TIAL1, TIMM17A, TIMM8A, TK1, TLE2, TMCO6, TMEM161A, TMEM177, TMEM183A, TMEM187, TMEM70, TMEM74B, TNK1, TNNI3, TOMM22, TRAFD1, TRAP1, TRDMT1,
TREX1, TRIB1, TSEN2, TTF1, TTI2, TTLL4, TUSC2, TWNK, TXN2, UBE2I, UBXN8, UMPS, UNC13B, USP12, USP16, USP39, UTP18, UTP25, UTS2, VDAC3, VPS33B, VRK3, WBP4, WDCP, WDHD1,
WDR18, WDR43, WDR74, WNT16, WRAP53, WRAP73, XRCC4, YY1, ZBTB5, ZDHHC3, ZDHHC6, ZFAND1, ZMYM1, ZNF16, ZNF202, ZNF215, ZNF286A, ZNF354A, ZNF518A, ZNF544, ZNF574, ZNF593, ZNF7, ZNRD2
